Cell type: Mesoderm cell, Undefined
Species: Homo sapiens
Database: CellMarker 2.0
Cell Ontology: CL:0000222
Papers: Single-cell analyses and machine learning define hematopoietic progenitor and HSC-like cells derived from human PSCs. Blood 2020 (PMID 32614947)
Tissue: Undefined
Condition: normal

Marker genes (4):
- FRZB (frizzled related protein): experiment (PMID 32614947)
- MESD (mesoderm development LRP chaperone): reported as MESDC2; company (PMID )
- N-Cadherin: company (PMID )
- NCLN (nicalin): company (PMID )
